Transcription factor: MSX1 (msh homeobox 1)
Species: Homo sapiens
Database: ChEA3 tissue library, fibroblast
Content: genes co-expressed with the factor in samples of this tissue

Co-expressed genes (300):
ZNF688, NOVA1, FOXB1, PPIAL4G, FAM110D, CTD-2062F14.2, MIR9-1HG, ADRB1, SLC25A48, ATP8A2, HNF1B, OPRK1, CELF5, GCM1, ALG14, LMO3, ADAMTS18, RND1, AC004386.4, CDKL1, ZNF66, AC008686.1, TBR1, EMCN, RP11-628J14.1,
CD3G, RP11-350G24.2, RPS3AP46, RIPPLY3, LILRA5, RP5-928E24.4, DOK2, AFMID, CRB1, ABC7-42418200C9.1, SFI1, CCDC170, ADPRHL1, AC002429.5, NIFKP4, PAX6, GRIA4, KB-1980E6.2, RHD, EMX2, PPIE, ZNF285, GPR35, AC083899.1, CCNDBP1,
SIX3, PPIL6, CICP27, POU2F3, PSD4, CELF4, AICDA, DNAJB5P1, MAPKBP1, MPZL3, LGI1, HINT3, DAW1, ETV3, GPLD1, RP1-296G17.3, TNIP3, OR8B5P, SLITRK2, ASGR1, GAN, SYT12, DPP6, TCEANC, C6orf132,
SHISA9, IL1RAPL1, MTHFD2P1, CFAP157, MDGA2, SCLY, FUT2, ZNF414, MOBP, STAR, TLCD2, SERAC1, IFNL3P1, PEAK3, MAS1, AMER3, SLC16A10, USF1, SLC26A4, SCUBE1, DLX6, FKBP9P1, TMEM41A, GSTO2, TRMT9B,
ITGAX, ELAVL3, RP11-329N22.2, KLRK1, RP11-503N18.5, CCL16, MS4A2, LYPD4, ARK2C, BCL10, TMPRSS11B, KLF15, SENP2, SIAE, ZNF578, PCDHGB6, FBXO48, NTNG2, RASA4B, H2BC26, MON1B, AC074141.3, RND2, FAR2P1, PPP1R9A,
GNPTAB, NOVA2, DCAKD, SRGAP2B, ZNF284, IRF4, C16orf54, MYH7B, ZSWIM1, RPS6P21, SUZ12P1, SLC5A5, RPS6KA6, ERBB4, ERLIN2, PCDHB1, PGBD4, BLTP3A, SKIDA1, RP11-638L3.4, POM121L9P, NPFFR1, TEDDM1, ANKRD13D, USP27X,
AC091493.1, PCDH17, DSTNP1, NFATC3, SULT1A1, KRTAP4-16, HOOK2, PCBD2, ZNF333, GDF7, PAK5, UBTFL11, EFR3B, HMGN1P14, CNR2, RBBP8P1, CACNA1E, TRIM72, KCNMB4, BPNT1, PTGIR, ICA1L, FOXI2, STK31, UCN3,
NDRG2, KIF3B, GAD2, CCNC, AGBL2, EMP2, NOS1AP, HS3ST3B1, ANKS4B, FIS1, MS4A10, HTATSF1P1, OR7E148P, AC092638.2, ANO5, DOCK8, HIF3A, ICA1, SAMD12, RAB12, ZNF652, ZNF320, LRRC37A, GDPGP1, CTC-479C5.12,
RREB1, SLC15A1, FMR1, RP11-350E12.5, ZBTB25, HS3ST2, ELAPOR1, ONECUT2, RP11-252A24.2, MEIOC, MICA, TMEM107, NUGGC, ST8SIA1, FAM76A, EYA1, ANKRD34A, DCP1A, SP110, RPLP0P2, ZNF268, AFF2, LRRC4C, KCNMB1, GPATCH2,
KXD1, SYCP3, RP1-34L19.1, FGF18, AC004019.10, SCRG1, TTI2, METTL16, DNAL1, RP11-451G4.2, LTB4R, FANCD2, HAUS5, FOXP2, SLC24A4, ZNF3, FBXL17, TFAP4, GPR157, ZNF286B, RSRC1, VAMP2, DNASE1, LMOD2, MAFA,
TSPAN10, SLITRK4, AQR, DGAT2, TIPE1, EFCAB12, IL5RA, CSF2RA, MIGA1, SAMD3, CDH4, RP5-994D16.11, DPP9, TIMM50, JAKMIP2, ZNF705D, NKAP, PCDH9, ACSF3, GRM3, ZNF891, PXYLP1, NOL4, KHDRBS2, SULT1C2,
TSPAN32, PPARA, LMX1A, SLC29A4, RP11-333E13.4, SLC25A16, BCDIN3D, CACNA1A, ADNP, KCNJ15, MIA2, PM20D2, XKR4, FGF8, XYLT2, RPL6P21, NPAS3, GTF2IRD2, KCNJ3, GPR85, SLC12A5, TAF1D, ABCD4, FCGR3B, CNKSR2
